X-linked lymphoproliferative disease due to SAP deficiency
Homo sapiens, Orphanet rare diseases and associated genes

A rare, genetic, primary immunodeficiency disorder characterized by an abnormal immune response to Epstein-Barr virus (EBV) infection, caused by hemizygous mutations in the X-linked SH2D1A gene, resulting in B cell lymphoproliferation and manifesting with various phenotypes which include EBV-driven severe or fulminant mononucleosis, hemophagocytic lymphohistiocytosis (presenting with fulminant hepatitis, hepatic necrosis, bone marrow hypoplasia, and neurological involvement), hypogammaglobulinemia, and B-cell lymphoma. Additional variable manifestations include vasculitis, lymphomatoid granulomatosis, aplastic anemia, and chronic gastritis. Occasionally, T-cell lymphoma may be observed. Laboratory findings include normal or increased activated T cells and reduced memory B cells.

Identifier: ORPHA:538931
Parent terms: is a Rare immune disease with inflammatory bowel disease; is a Inherited cancer-predisposing lymphoproliferative syndrome; is a X-linked lymphoproliferative disease

Associated genes (1):
- SH2D1A (SH2 domain containing 1A): disease-causing germline mutation(s), PMID:20301580 PMID:28196537
